D-glucose binding
Candida parapsilosis CDC317, Gene Ontology annotations

Binding to D-enantiomers of glucose.

Identifier: GO:0005536
Parent terms: is a monosaccharide binding
Aspect: molecular function
Evidence codes: IEA electronic annotation

Genes annotated directly (3):
- GLK1 (glucokinase): enables, IEA
- HXK1 (hexokinase 1): enables, IEA
- HXK2 (hexokinase 2): enables, IEA
